Epichloe festucae var. lolii: curated Gene Ontology annotations
Source: UniProt-GOA
Evidence codes: ISS sequence or structural similarity

(2E,6E)-farnesyl diphosphate synthase activity (molecular function, GO:0004337)
- ltmG (Geranylgeranyl pyrophosphate synthase ltmG): enables, ISS

dimethylallyltranstransferase activity (molecular function, GO:0004161)
- ltmG: enables, ISS

geranylgeranyl diphosphate synthase activity (molecular function, GO:0004311)
- ltmG: enables, ISS
